# SOX2 (part 3 of 3)

Organism: Homo sapiens
Source: Harmonizome dataset ChEA Transcription Factor Targets
Set type: transcription factor
Association: target gene-transcription factor associations from low-throughput or high-throughput transcription factor functional studies
Measurement: association by data aggregation

SRY (sex determining region Y)-box 2. This intronless gene encodes a member of the SRY-related HMG-box (SOX) family of transcription factors involved in the regulation of embryonic development and in the determination of cell fate. The product of this gene is required for stem-cell maintenance in the central nervous system, and also regulates gene expression in the stomach. Mutations in this gene have been associated with optic nerve hypoplasia and with syndromic microphthalmia, a severe form of structural eye malformation. This gene lies within an intron of another gene called SOX2 overlapping transcript (SOX2OT). [provided by RefSeq, Jul 2008] (NCBI Entrez Gene Database, 6657)

Genes, continued:
UBE2E1, UBE2U, CHRM5, PKD1L1, ATP6V1B2, FANCC, CIC, TMEM139, RANGRF, SHF, MYL11, CPPED1, LOC374443, PEX5, MFAP2, MYO6, CRP, COPS5, SPON2, FMR1, FLJ45248, DDX19B, SMARCA1, ZFP30, EFEMP1,
TBC1D19, TUB, FOLH1, EGR4, NUCKS1, EXPH5, ZSWIM4, PHF12, OTULINL, HSF2BP, MAOA, FBXL9P, LOC642236, RDH11, DUSP6, PWWP2B, TPD52, KCTD4, BMP5, IPO5, ZXDC, TMEM37, KCNA5, RASA3, KCNV1,
ANKMY2, AZIN2, LACTB2, PRKACB, UBE2W, TAF12, IRX2, ZNF385D, ABCA13, PADI6, LEFTY2, CLN5, DEPTOR, RAB4A, KANSL3, TRIT1, VANGL2, RACK1, GTF2H1, GDAP1, SLC4A10, CSRNP1, TIMM29, TSSK1B, MORC3,
PLA2G1B, GJA9, HTR1D, TMEM11, GPX2, ZP3, GAB4, ANKRD35, BHLHE22, SLC44A2, MERTK, SNAPC5, ATXN7L2, TXNDC12, FAM167A, H3C6, HNMT, MRPL52, C21orf91, GOLGA2, NADK, PPP4R4, PRSS50, LGR4, PKN2,
IGFBP2, AGR3, HYAL2, XPC, CDH22, STK38L, ST3GAL4, H2BC13, KIF13B, LRP10, EDAR, NMI, LYRM1, ZNF423, NPEPL1, GAST, DLG4, PLEKHA4, LPAR4, ANKS1A, FGF4, DUSP12, TGFBR2, RAB20, GCNT3,
PPME1, CHST15, LUC7L, AGAP3, KPNA6, FAM20A, TTC5, SMAD6, B3GNT7, EMB, UCP2, KCND3, TPM4, CST6, TBC1D9, CXADR, ASCC2, ZNF48, IREB2, EAPP, BEX2, MEGF9, TMUB1, GABBR1, NSUN3,
GSX2, PRKRIP1, LTBP1, ANP32A, RAB2B, SYN2, NARS1, LIX1, MAMDC2, CCT6A, POLR3A, CTDSP1, ZNF646, GLS, ALOXE3, ADD3, ZNF222, HTR1A, BSCL2, GNAQ, ITGB3BP, WBP11, H4C14, RPL3, FAM131A,
KRTAP13-4, HCCS, TMEM47, ZC3HAV1L, RGS18, C12orf57, USF1, LRRC40, STYK1, EHF, CHKA, SMIM3, TEX14, SLITRK6, NAV2, SLCO4C1, METTL3, TNFAIP2, ACOT2, RNMT, ABI2, HNRNPAB, HADH, RNF220, PIM1,
SRCIN1, HDIP1, TXNRD1, RPL7, CSTF2, STARD3, SMIM19, CDH19, DPPA5, MAGED2, PLIN3, STEAP4, YEATS4, CSNK1G2, SERAC1, PPP2R3C, VANGL1, CEP128, MGAT5, CCR3, TWF2, SLC26A1, MGAT4C, TPI1, UNG,
TOB1, GABARAPL1, ALK, KCNJ6, ZNF333, UBP1, GALR1, RP1, INSIG2, ADCY4, SLC39A8, ABHD12, ELAPOR2, SERTAD1, LSM8, SLC12A5, FYTTD1, HORMAD1, TDRD7, SYNE3, GFUS, COL5A1, TARBP1, SLC22A15, LAMB4,
TSACC, MTFMT, SLC2A3, ARIH2, HHAT, COIL, PARVA, SYNGR4, CPSF4L, SMYD2, PKIG, SIGLEC8, AGO2, C1orf21, WASHC5, CRIPAK, CFAP263, HEXIM2, MPZL2, LUZP2, ZNF217, PORCN, FCGR1BP, SCGB1A1, TDG,
LOC653080, ISM1, HMGXB4, RLN2, STX2, C9orf72, NPEPPS, TMEM259, RFTN2, EXOSC5, C19orf25, BOLL, SMURF1, FBXO15, HAS2, FTLP3, NEK6, FNIP1, CLEC3A, ADGRF1, P3H3, KLHL28, KRTAP5-5, ARL15, PRSS3,
CYB5R1, SLC15A1, CCDC91, DACH2, HDDC3, SEMA4B, LINC01559, CALML4, PDE1A, CCNY, STC1, PHF8, AMOTL2, CRYBG1, HSPA5, KRT40, PAX6, MGST2, NICN1, FLJ44313, TTN, ABCA12, PIR, GPRC5A, CTF1,
RWDD1, PAK1IP1, GTF2H2, SLC9A9, SLCO2B1, ELOVL1, GOLT1A, GADD45A, C22orf15, CSE1L, IRAG2, EPPK1, H3C3, RAB37, GPKOW, CLCA4, PEX13, NUDT1, MMP7, LRRC28, MRPS6, INPP4B, C1QTNF4, SETD2, WDR31,
MUC1, SPATA8, SLC7A5, GALR2, ANKFY1, FAH, ALPL, STAP2, LGALS4, FGF17, SSTR4, KIF21B, TNFSF12-TNFSF13, FBXO27, RASGRF1, TMED3, GJB3, ABCA6, HYAL3, LINGO1, MIF, CDS1, IGSF3, PSMA1, KIAA1143,
MAP7, SH3GL3, SP8, FLJ43879, GLI2, MTARC1, DNAJC3, GGA3, FABP5, KCNQ4, TMOD1, DMRTB1, ID2, WRAP73, PLEKHG3, BCS1L, NDST4, MAPKAP1, TEAD2, EDN2, SLC41A3, CCN2, MYH10, CCDC106, GBF1,
ARHGEF3, OLFML2A, OFD1, GPR12, SNX18, RREB1, DSCAM, GALNT8, TMEM62, METTL27, XPO7, LGR6, BRCA1, AANAT, CTNNA1, ALDH1A2, RERG, BBS2, CCDC34, CD8A, ANKDD1A, PPP1R35, C1QL2, DDA1, CCL2,
LENG8, LOC402715, LUC7L2, SLC38A4, XK, MSH6, CLINT1, GSTM2, HDAC7, ARHGAP5, LDHB, MEX3C, OR5D16, TRMO, CLDN12, CAMTA1, IRX3, CADPS2, TOX, PLCB1, ARID1B, B3GALT4, FSCN1, GNA15, RCBTB2,
PPP2R5C, RASD2, GRB14, ELF4, CCNC, ARID3A, VIPR2, CRIP2, DDIT4, OLIG3, GUCY1B1, ZFPL1, CSTF2T, DPP7, BET1, CCNG1, ZNF688, ITGAV, NOXO1, ATP11A, CAMK1G, SEC23B, FOS, ETS1, U2AF1,
RIPOR1, PEX11A, LARP4, SCNN1G, CLXN, DCLRE1B, KCND2, ZFAND5, CORIN, TNNI1, CD55, VPS45, BLVRA, SLC41A2, PARD3B, EMILIN2, PPP1R15B, APTX, GALNTL6, NDST1, OR2B3, ITGB1, HIP1, ATXN10, OLFML3,
DLGAP3, CCSER2, SLC6A6, PPP1R12B, SF3A3, TBC1D1, PRDM15, DNASE2, POLR1D, PROM1, NDUFV2, ARFIP1, RILP, CDC5L, ABCD4, TTLL11, RCC1L, ZNF613, BMP2, GNRHR, CD300LG, CLK4, PIM2, PLP1, SYT3,
TUBB6, MLPH, KLHL15, NARS2, CFAP46, DAZL, ADGRE5, ALDH5A1, TLR6, RINT1, OTUD1, GRK6, HES6, ZNF618, NRDE2, SNX4, PRDM12, PROSER1, CTSL3P, OXR1, PAX9, PAK1, H4C13, IGF2BP1, AHSA2P,
CCDC54, PKNOX1, MAF, ADD1, CTNND2, GPC4, AQP3, KCTD3, DHRS3, TERF2, TPK1, CYRIA, MTMR2, PADI3, SAP30, MED14, CADM1, COL12A1, PRCP, SIPA1L1, CA8, ERP44, SCN5A, ATP8B2, WWP1,
DECR1, PARG, IGSF5, REN, HEPACAM2, APOA2, TBX15, TRIM28, CDC7, PUS3, ABHD10, MGMT, SLC19A1, RPS19, CACNA2D1, CCT8L2, IGSF11, ASAP2, RPL29, LSM4, LAMC2, SLC44A4, ZNF22, LRP4, AMZ2,
MYOM3, PIH1D1, CLPTM1, TRH, NREP, BGLAP, MLLT6, LTV1, CLIP4, KHDRBS3, PALLD, MRPS11, DOP1B, DPP4, WASF3, BACH1, CHN1, ARHGAP28, SSBP2, F13B, ST3GAL2, NXT1, NT5M, SNAI2, HAVCR1,
PSMF1, TBC1D17, RIMBP2, GRIA3, FOXJ2, ACAA2, HDAC6, MVK, GOLGA6A, LCE3C, CHEK2, IRX2-DT, RAB17, PPCDC, BRD10, TMEM145, TTC12, FBXL17, GLUD1, AXIN2, KIAA0319, GCOM1, NLGN1, PLAU, ACOT7,
CLDN7, KIAA0825, SGSM3, CHGB, EXOC7, SLC37A1, LDB2, CHEK1, COL15A1, PRRC2A, GNA12, EBP, HSPA1A, NCEH1, FKBP14, ACCSL, DYNC2I2, GADD45G, MGAT4B, RTN2, CDKN1B, PRSS41, PPP2R2C, PYGB, LGALS9,
GCKR, TRIM31, SMNDC1, PRAP1, FBXO16, PMAIP1, PGBD1, SEC24D, MGAT1, RGCC, RNASEH1, MSI2, TNNT3, SPAG17, PPP2R2D, APP, ZNF697, ZNF718, P2RX5, FXYD5, ECE2, C2CD3, CCNB1IP1, MMD2, RNF138,
CDK5RAP1, CASQ2, TBC1D22A, EPM2A, LMAN2, CSRNP2, KCNIP1, ACSBG2, RNASE12, EGFL6, PGGHG, SLC6A8, TYRO3, ZNF41, PJA1, TCEA2, PPID, CTSS, RNF141, EIF2S3, YLPM1, C17orf67, DDX25, NT5DC3, RXFP1,
CADM3, DDIAS, LCORL, TENM1, ILF3, CETN2, LDB1, CREB3L2, BEND7, EIF4A2, CFDP1, HIVEP1, EEIG1, CENATAC, SFSWAP, SCHIP1, RRAS, SSB, LONP1, AGPAT5, CLASP1, HPN, GPR85, FOXJ1, AK7,
PTPRH, H3C7, HDX, DMRTA2, LGALS1, BSDC1, FERMT2, TSN, CPLX2, GRAMD1A, COASY, TERF1, SUSD6, GMNN, RNF31, SLC24A4, SCN1A, PXK, SLC16A11, ZDHHC19, CLPSL2, GRM3, MTCL3, MED30, ZP4,
ZDHHC4, GPX1, AMD1, FNDC1, ZNF664, TMUB2, MED18, TMC7, SUGCT, CHST11, SOCS7, MRTFB, FCHO2, IFITM2, ZNF512, DOLPP1, AIFM1, NPW, BAMBI, PDK1, DVL2, CD2, CDC27, CHN2, DCAF12L1,
WIPF1, IKZF2, RNF135, RBP1, NBPF4, ZNF367, ZNF622, COLEC10, ANO10, RSPH14, RNF216, TPPP, NMU, VNN1, RPL36A, SLC15A3, SLX1B, AADAC, CYP26C1, IPMK, CDKN2B, RBL2, SLC35G2, FBXL19, SGCE,
SPCS2, NBR2, PPP3CA, CYB5D2, SGK2, ATAT1, TBX22, KRTAP13-1, SMPD2, MAP3K11, TPSD1, RUNX3, PRSS33, OR2C1, GLIS2, FRMD1, ENPP6, CCDC92, LYPD1, STX5, FIRRM, ZFAND3, NKAP, CSRNP3, SASH1,
OTOR, ARHGAP10, PHEX, LINC01465, PTGFRN, LHX4, IGF2BP3, CLEC2D, FAM135A, KIF9, MAP2K3, USP38, EDEM1, PDCL2, GRIK4, DYRK3, SCO1, UBE2F, TECPR2, EGLN1, AOX1, BMI1, WDR76, LRRC31, DLX6,
H2AC4, CHMP1A, SLITRK1, ANXA1, LYSMD3, FBLN1, SUPV3L1, FIBCD1, RIMS1, CCDC61, TMEM141, CDK16, PDE11A, PCSK9, ADCY3, SLC67A1, PHF21A, LRRC2, ACVR1C, FLYWCH2, CDK6, SPATA46, HOXA11-AS, ZFYVE19, NPHS1,
PRTFDC1, COL14A1, FAM168A, ASAP1, MARCHF10, LEPROTL1, EEIG2, GIPC2, GPC1, VIT, TNFAIP3, ALDH4A1, TMPRSS4, DCANP1, ARMCX3, COX20, VWC2, FABP3, LARGE2, RASSF3, NUDCD3, OSGIN1, NEURL1, SLC10A3, PAPSS2,
DCDC2, CDC42EP2, SLC15A4, COX6B2, TRIB2, PRDM11, IL13RA2, PEX11G, CYTH2, SALL4, CFAP52, CCDC158, FAM3D, AVPR1A, TSPAN13, PLLP, TBC1D20, ALAD, EIF1AX, PAPPA, FLT4, BDNF, ZBTB41, RNLS, PLEKHA3,
NFIL3, CCDC134, CUX1, SCAMP5, PPIC, TJP2, NIF3L1, PRDM16, TAC1, HS3ST3A1, SOCS5, RPL13, PEBP4, AATF, TMEM242, TCEA3, SNAI1, STARD13, MAB21L2, NHSL3, RPS18, TEFM, ZNF207, KNL1, SCAF4,
TH, BRINP2, KCNN2, ALCAM, SLC39A10, SLC25A12, LELP1, FARP2, MSLN, NUP62CL, RPL30, FOLR1, DGAT2L6, CENPL, CYP8B1, SPRED2, GAP43, SPAG16, ANKRD1, NXPH3, PCDH9, SERPINB1, HSD17B1, SCNN1A, PRRG4,
NKAIN3, KCNQ1, CSNK2A1, SLC25A20, CAPG, DPF3, ACER3, DNAJB9, NEUROG2, FRMD4B, SLC13A1, CHSY3, LNPEP, MXD1, CCL1, PCDH10, PKD2, BAGE, ITSN1, SF3B3, IL1RN, RRAGD, CSMD1, SNRPA1, ZNF44,
BLCAP, FXYD6, TP63, MAD2L1BP, KCNK10, TAFA1, CAV2, AP3M2, RAB5A, H1-5, HMG20A, STK10, MC1R, BTD, HTR2C, HCLS1, KAT6A, IFRD1, MT1H, KCNA7, GADD45B, HILPDA, ZNF462, RTBDN, ETNPPL,
CCND3, RRM1, FEZ2, WTAP, SH2B2, PPM1B, CBX3, ISL1, PALD1, CTSA, WNT4, APOB, ZFR2, SPAG4, ZSCAN10, ASPH, FGF18, PLXDC2, ALG13, SND1, DNASE1L1, B9D1, HOXA10, PKP1, VSIG2,
VSNL1, ARFGEF1, ADRA1D, PTK2B, SMARCD1, SLFN13, SLC39A11, KIF14, SERPINH1, PWWP3B, TDRP, SOCS2, XPNPEP1, MYORG, AGTRAP, KLHL34, NAV1, PLPP5, KNCN, BSPRY, UGT1A10, POLR2M, HHIPL2, MBTD1, SH3BGRL,
SQOR, CARD11, STAM, IFI35, GYS1, ZNF107, PCSK2, TSPYL5, CDO1, BICDL1, MCIDAS, RNF38, CAMK2D, JUNB, DENND1A, CCDC187, MXRA5, ITGA5, RAD50, TMEM131, CREB5, UGT2B10, C8orf76, PGRMC1, RPL9,
DERL1, KCNIP2, TSPAN3, RNF122, MYH14, PLA2G10, PGAP4, SLC12A6, DMTN, DOCK4, ANO8, SLC1A1, STEAP2, LIM2, SEC24B, PRDX2, TPM3, ALG10, GNAL, CA14, CLDN14, XPO1, MLF1, TSPAN11, SOX13,
GADL1, EXOSC6, URM1, CRYBA4, COL4A1, RABAC1, HSPA12A, MCC, ARNT2, RELN, STIP1, AMOT, ATXN2, APOBR, DPYSL2, SLC9A8, VAT1, SPARCL1, FDFT1, LAMP2, METRNL, OR4K5, OR3A2, KCTD1, SLC4A3,
JAKMIP1, SLC40A1, SMAD7, COX8A, ARID2, BMP7, CPT1C, SCGB3A1, CCDC77, AHCYL2, SELENBP1, HNRNPC, H4C4, RASGRP3, RIMOC1, PTOV1, IFI44, ACTRT2, ILDR2, MCM10, TTC4, EED, MED12L, PGCKA1, STK32C,
EGR1, KLF9, XCL2, NUS1, ACTL7A, FER1L4, TDRD1, KARS1, ATP6V1A, NDUFB8, TMC8, FEM1B, HEG1, TRAF5, DUSP23, UGT1A8, ZNF211, DOT1L, ARX, GLB1, PHF20L1, SERPINB4, API5, PAK3, IGF1,
IRF9, PLEKHM1, TRAK1, CAB39L, EMC8, VEGFA, IGFALS, SLC28A3, TRHDE, ITIH6, NDUFA11, TRNT1, PLAGL1, BBLN, GNPDA2, FES, SYNCRIP, DIP, ABI3BP, MYT1L, IMPA2, ALG10B, MTR, ZNF26, SGMS1,
IFT56, HPSE2, CTSB, RGS3, ACACA, KRAS, MUC20, JPT2, HYLS1, FLRT2, DEXI, NDUFA2, RBM38, SOX2, RHBDD2, PDZRN4, PDHA2, LHPP, MAP3K12, TSLIG3A, SERPINB3, TMEM132E, PDE4A, FBXO44, EGLN2,
FGF13, CMTM5, FOXA2, FRRS1, RRN3, RNF144B, BUD13, ELOVL7, VPS8, CYP51A1, SFRP1, ABLIM2, BLVRB, EEA1, TUBE1, UBE2K, POLR1E, UBXN4, THSD1, COBLL1, STXBP2, TMEM70, HINT1, ARHGAP8, GOLGA7,
ARMCX2, FKBP8, DUSP18, SEMA6C, CLIC4, TADA3, MBTPS2, COXFA4, RNF13, NIPAL2, AGBL4, ALDH3A1, LINC00299, EPB41L3, MIX23, PARK7, ZCRB1, RPF2, AFAP1L2, GRIK2, CASP9, CCDC14, HS6ST1, SERPINB8, SLC5A6,
RRP1B, SYNGR1, LRP5, CDADC1, EVL, PDE8B, POLD2, JTB, CDC42EP4, ZXDB, PTH2R, FAM89A, GSS, LIN52, ZNF219, SECTM1, LOC153546, KLF6, PAGE4, CX3CR1, SH3BP1, ADAT1, ATP2B2, HCK, DUSP4,
MYF6, MICALL2, MSL3, ZMYM2, TNIP1, ZNF711, ANXA5, RNF43, AHCY, STXBP1, CAVIN1, TPD52L1, PKD2L2, PCDHGA12, KCNAB2, LIMS2, ZNF264, ABCG1, ME3, RFLNB, GPR180, RTN3, KCNQ5, TCAF1, TMEM260,
TPPP3, CNIH4, DKKL1, SNTB2, MMD, DUSP9, FRYL, LY6G6F, LRRC34, LIN28A, HTR7, FBXO17, ARAP1, RFC5, MNDA, ADGRL3, DGCR11, ZNF586, JMY, U2AF2, FMR1NB, CCAR1, MYCL, SPATA7, DGLUCY,
ARHGAP19, C4BPB, RERE, TMC4, NPS, ERVMER61-1, CHD6, BAZ2A, DCK, BMAL2, LRRTM4, KRTAP19-5, FGF9, EYS, PLPBP, CMAS, TAAR5, N4BP2L2, FLT1, UBR7, KNDC1, JAK1, NAPRT, MRPS22, ZNF710,
MACROH2A2, KCTD2, RBMXL2, LZTS3, VSTM4, ZFAND1, CSMD3, FGFR2, M1AP, SDCBP2, CIPC, RHOQ, PLXNA3, FAAP100, DYRK4, KEL, ADRA1B, SERPINB13, ARID5B, CNN3, VAX2, AICDA, OASL, APOC4, HOPX,
KLK5, FOXO3, B3GAT1, UVSSA, CEACAM6, RGMB, NOC3L, CDSN, EARS2, MARF1, MCM3, CCNH, ZCCHC7, BLOC1S3, KRTAP13-3, LMOD3, SLC19A2, TRIM40, LOC644450, SH2B3, SH3BP2, PYCARD, ERCC4, SRPRB, NPTN,
LPAR6, METTL16, MMP13, NUAK2, PDP1, PHACTR3, PIAS4, PTCH2, SEPSECS, SLC16A5, FICD, ZNF416, TRIM36, ALG2, CARHSP1, LMNB2, FRAT2, DDX5, NRARP, GIMAP4, CORO6, ARMC10, PPL, ZNF799, IPO11,
HNRNPR, CIBAR2, ZNRF1, KIAA0586, TIMM44, NDUFS4, CASK, KCTD16, VPS37B, PARD3, GRPEL2, LYPLA1, NTAQ1, PDCD1LG2, NQO1, ATP2A3, GHRHR, RALB, CXorf38, MKKS, IL1R2, CABP1, EXOC3L1, ELMO3, DRC3,
AFG1L, ZNF569, WIPI2, SFTPD, SDHC, EEFSEC, MCPH1, CNOT10, KAT2B, OSBPL3, BID, CLMP, DCT, UBE2E3, MTUS1, ARHGAP32, PRR13, PMEPA1, OR4C12, TMEM121, CCR4, DDX39A, SIVA1, LRRC32, SLX4IP,
PRKAR1B, LMNA, CPEB2, UBAP1, THAP6, ZNFX1, XRCC5, TSPAN14, VIPAS39, MLH1, CYCS, ANXA8, H4C2, CDC14B, ALOX5AP, L3MBTL4, SCN3A, VAMP3, SFPQ, VWA5A, BOK, MORF4L2, KCNIP4, CTSH, SLCO4A1,
PLD5, NEFM, UGDH, RBM34, USP5, GTF2F2, ATF3, EEF2, MEP1B, VGLL4, MAP3K3, RIPK2, HMHB1, NDUFAF7, AKR1B1, C10orf90, ATP9B, TMEM91, ITPK1, ZNF514, RAP2B, NSG2, SSX3, PIP5K1B, HNRNPL,
MAFB, PRPF19, INSIG1, PRXL2A, TNFSF13B, GPR160, RALGAPA2, TPGS1, MBD2, MMAB, TBC1D3, MYBL1, FYCO1, TSPO2, TAFA3, ARIH1, INAVA, DBF4, ZNF250, C1GALT1, BPIFA1, UPP1, ESYT2, UBR2, TRAPPC6A,
NAP1L2, ISX, HIVEP3, POM121, USP47, MYBBP1A, SPNS1, ARL14EPL, TMEM243, ITPR1, GOT1L1, GGCT, GAL3ST2, CAMK2N1, PDCD6, PIK3IP1, ARAP2, ATP5PD, ESRRG, ZC4H2, PELP1, PAXBP1, TRIP10, SRSF1, ADAM10,
PKIA, CD79A, NR0B1, KLHDC7A, UQCR11, C1QTNF3, GNB5, ZNF232, KIT, RBM14, ZFP57, RFK, MBOAT7, SLC26A3, FOXRED2, GALE, AKR1D1, CD24, TRIM8, CENPA, ZSCAN25, TOMM40L, CBR4, FBXW8, HMMR,
RWDD2B, URGCP, ARL4C, TMBIM1, HOXC5, FNBP1, CBX6, LINC02914, GRK5, DPPA4, UROC1, PTGES2, LFNG, ACAD11, RAP1GAP, SLC60A2, CDCA3, NAA10, EEF1A1, HIBADH, SERPINB7, FBP1, USP54, TMEM237, NDUFAF4,
RFXANK, SRI, GTF2A1, GLYCTK, COL2A1, FGF19, SNRPG, KLK6, TPST1, DEDD2, ZNF280D, NPY4R, GFRA2, YPEL4, GSC, TFDP2, PTPRU, SUGP2, LONRF1, IMPACT, NR2C2, LAPTM5, ISG15, PAFAH1B3, MED27,
ZNF573, SMARCE1, SCRN3, KCNJ5, CIAO2B, DAB2IP, PLCD4, MEF2D, TEX2, MFSD6, COPS7A, ZNF548, ANTXR2, VN1R2, TMCC1, RNF185, FZD9, NAE1, DHFR2, MCL1, DCLRE1C, C1orf94, CDK12, DCP2, BMF,
ZNF124, NECTIN1, SUFU, TRBV19, TECTA, ZCCHC18, ANAPC5, EXD2, CCSAP, SPAG9, SEC22C, ODF1, XRN2, ARL6, RPS5, ST6GAL2, UBE2H, PAOX, TACSTD2, ITFG2, GFOD3P, NGEF, IFNGR1, ADSL, OR11H12,
CLK1, CFLAR, MAX, ETV3, TRIO, MPHOSPH9, CISH, SH3PXD2A, DEFB109A, ANKRD20A3P, FBXO4, OSBPL6, DOCK10, CUX2, FAM171A1, BRF2, ADGRB3, HMOX1, NT5C3A, PDGFA, APOC1, CELF3, POFUT2, ZBTB12, IFIT1,
ATPAF2, TSHZ2, FAM110B, H4C6, OGDH, ARHGEF10L, SRGAP1, POT1, CA10, CORO2A, KRT14, DEPDC1B, PHC1, ABCA5, SERF1A, GUCA2B, WIF1, ETV6, MESP2, RPH3AL, SLC16A9, TCEAL9, MVB12A, BLK, IL9R,
USP49, DIAPH1, SLC17A6, DDX17, SLCO2A1, GUF1, LAMC3, FGF1, DENND10P1, GYPC, LHX1, CEP126, TSPAN9, TBC1D13, TRIM61, MPHOSPH8, PLEC, LOC286191, DPH3, COPZ1, UTP14A, SLC17A4, CCDC38, RNF180, CADM2,
ADCK1, TIMP2, DGKK, DEFB114, TAB1, TUBB3, CSPG5, FGF20, GEMIN7, GXYLT1, CCDC116, ABCF2, TOX3, OVOL1, BARHL2, ZNF317, ARHGAP45, ST14, ADORA3, COL11A1, ESPN, ERI1, TLR3, CEP112, UQCRFS1,
RASSF4, GMNC, PYDC1, NNT, NTRK2, ANO6, PHB1, CXCL1, MRPL37, TP53AIP1, SLC25A46, RRAGA, DRAM2, WFIKKN2, CHST10, ECE1, GLRX2, PDCD4, SPP1, SPA17, CDH4, VCX3A, CDC42EP1, ABCG2, WWC2,
GPC5, ZNF443, TMEM192, KRTAP20-2, HES7, TTYH1, ZNF507, GM2A, ROR1, RBM7, ASTN2, MED17, BSG, SSTR5, JDP2, NINJ1, CLP1, ADAM5, SCN9A, DISC1, PDSS1, EIF3F, TTK, NPNT, SMC5,
MIR21, H2BC11, INO80C, ABHD11, TNK2, IER5L, PCGF6, ZNF296, TTC7B, DUSP1, TOP2A, MRO, CACNA1B, BLOC1S5, RFNG, TSEN2, SEMA3G, NAALAD2, BIK, FBXL2, DHX9, MYO18B, PRKN, ZNF609, DELE1,
ZNF263, ABHD12B, CFL1, PBXIP1, DHFR, CTDSP2, NDC1, USP13, G2E3, DGKE, HEY1, ARHGEF1, CIMIP1, RGS14, EVX1, SOX5, ANKRD13B, GPR137B, EGR2, DTNB, UTP23, RIPK3, ATP8B4, NPC1, OTX2,
FAAP24, DTX4, INTS15, POC1B, POLN, OR6C74, MZF1, RBM26, NRP2, ING1, ATP7A, WASF2, MRPL24, CD48, CAPZA2, DCUN1D3, HSPA4L, NTF3, ALKBH6, CA5BP1, ATN1, B4GALT1, KCNRG, UBXN10, VPS13B,
CKAP4, ARHGAP27, QDPR, SNTG2, SIPA1, CBX1, CX3CL1, ACOT13, GPRC5C, KYAT1, CHPF2, BKGD, BATF, ERAS, CD47, MFAP1, RGMA, CXCR4, TSC22D2, ANXA11, IL23A, FHIP1B, TBXAS1, COL9A3, OSBPL11,
DDC, CNRIP1, CEP170B, SPTBN1, TEKTIP1, CSNK1D, CXXC4, HNRNPDL, GDF11, EPM2AIP1, PLAUR, KCNAB1, TSPAN12, USP12, PDGFB, CEP131, CHD7, DCAF13, DMTF1, ADRA2A, USP44, PPIL2, HLA-E, PRKCZ, DUSP26,
TCF7L2, FAM161A, CIMAP1A, SMOC1, MOAP1, NPY1R, SHROOM3, FAM229A, EDIL3, ADGRL2, TACC3, KCTD18, MTCL1, SETD7, ATP6V1H, RPE, CCT8, CDR2, HENMT1, AOPEP, COQ2, TRDN, EMX1, TEF, HDAC4,
SHC3, CCDC12, MOB4, SOWAHC, GIT1, WDR45B, TSSK3, MYL5, LMO4, NEUROG3, MAPK8IP2, CCDC28A, FOXP1, RAB3C, CYP2S1, TMEM164, PTK2, MYO9A, SLC46A2, NDUFB5, PXDNL, DEFB1, ZNF621, RRS1, SSR2,
ZNF19, SRSF2, ZNF532, HSP90AB1, TTC9B, ZC3H8, RNF10, APOL6, DNAJC12, PLEKHB1, RSRC1, TATDN2, MTMR12, INMT, RASSF9, H4C9, AUH, DGKD, HIRA, PHLPP1, ZNF565, TIMCC, TMA16, BAZ2B, QRFPR,
NFASC, OR2L13, DUSP10, PFN2, MGLL, SLC16A4, CCN4, CPQ, TEDC1, MOCOS, MAST1, OSTF1, SEMA5A, CDK8, BNIP3, HSPA13, GOLGA5, LYPLAL1, CIDEA, PUM1, YTHDF1, EFNA5, HES3, GNAI2, ALG9,
MAP3K21, SLC25A26, PDE2A, ADAMTS17, DOCK11, RGL1, ARHGAP11A, ACP6, PATZ1, SLC13A2, KDM3A, KIFBP, AP2M1, PIPOX, SEMA3D, SCAF11, CWC15, FTL, FLJ40288, SDK1, HOXB13, PHF11, CSF3R, CADM4, NELFE,
MAB21L1, ATP5MC2, GDF5, RNF40, TARS1, RPS8, DR1, CDNF, CTCF, C18ORF21, EPHX3, ABTB2, TAF8, FZD3, HAT1, NR4A2, USH1C, DNAJA2, SCML2, KLF7, VKORC1, PRKCSH, KLHL13, FNDC11, RPS10,
DENND2C, NRXN1, SLC22A23, MAGT1, COG2, APC, WRNIP1, TMEM43, FAM78B, RMP64, SRPK2, PVALB, EMSY, A4GALT, DNTTIP1, VAV2, OR6C65, TIAM1, FMNL2, DENND4A, NAPEPLD, SNX11, PDIA6, CBLN4, POP5,
RABGAP1, SAMD11, GRIA1, DNAJC18, CACNG7, POU5F1, C1orf174, TAB3, OGA, PIP5K1C, TMEM203, KLHL24, HELLS, ARRDC2, CSF2RA, SERPINI1, SNRPA, KIAA0319L, SEPTIN6, MYCBP2, DENND2B, CLDN8, GCK, LRFN5, GALNT1,
ZFHX2, CYTH3, SSH3, RABEP1, TSHZ3, SLITRK4, CYP3A7, VPS52, PRR15, ADAM28, ERBB4, IFI27, RAVER1, ABCA8, ATP2B1, TNFAIP6, GABRG1, EIF3H, TPD52L3, OR5T3, HSPD1, ST8SIA4, TCTA, TP73, KLF5,
GGPS1, SACK1E, MYOM1, KCNH7, RPL23, RABL6, PSMG2, E2F6, TPRG1L, GAS2L1, RLIM, SEC61G, AP1S2, ACTRT3, FAM135B, BUB1, GET1, MAGEA10, LOC146795, FERD3L, SRR, PFKFB3, SNHG10, MID1IP1, FAF1,
NIP7, RARRES1, TMEM229A, SGPP2, LHX3, CLRN1, SLC2A8, CYYR1, NDUFA7, PWP1, MTURN, RAB1A, DSCAML1, GNG12, MAPKAPK5, TBXT, PHF10, STRA6, TANC1, RPL13A, REV3L, SERBP1, ARHGEF4, PSME3IP1, NIBAN2,
CNOT8, CEP120, TNPO3, CBR1, OPCML, TGM2, L2HGDH, MICB, FKBP1A, CNPY2, PEX2, CDK5, OCEL1, SLC6A13, SETD6, CYB5R5, PITPNC1, PARP1, PHF19, MBD3, NFATC2, AK3, DRAM1, PPHLN1, GSTA4,
SIRPA, H3C4, PAX3, DUOXA1, RHOU, CRYGC, PLA2G5, GDF6, SNAPC1, MMUT, CENPM, SERPINB5, SLC49A4, CPNE8, MRRF, LSM3, GABRA5, UBL4A, SLC68A1, GLIS1, PRKD3, B4GALNT1, MON2, PGM2L1, PRKAG2,
SYTL2, EXOSC4, TBP, ZNF529, SPRR2B, HMGN5, OXNAD1, ZNF430, MUS81, SEMA3A, MINAR1, PDZD7, IL20RA, MCF2, LCOR, PKD1L3, RBBP9, GALNT18, EHD1, SESTD1, GGTLC2, HUWE1, CCDC86, LCA5L, IMMT,
CALCA, ECD, LARP4B, GJB5, PKD1L2, SQLE, HKDC1, PCYT1B, PADI2, SLC35A5, SPMAP1, NR2F2, NDUFS6, NKAIN4, PRKAR2A, TUSC1, ACAT1, MRPL39, PSMB1, SNRPN, FGR, IVD, KRT6A, MRPL50, ZMAT2,
LSM2, CDC25B, JCAD, KIF20B, GRIA2, EGFR, DAPK1, PUS7, LSM10, C7orf33, TMEFF1, AIMP1, SYNE2, DMD, MTPN, OXGR1, TMEM202, PCMTD1, ANXA10, RBMS2, ST8SIA2, PPP2R1A, MYOZ3, UROD, ACLY,
SMARCD3, DLX5, GPX7, GTF3C4, SLC7A6OS, MEIS1, HOXB3, CCDC124, LRCH1, HMCN1, RMND1, FAM27C, FAM9B, UCK2, CNTNAP2, H1-2, VPS37A, LARP7, HBP1, ACYP2, NTN4, SHKBP1, NT5C1B, TTLL7, WASHC2A,
HERC4, COXFA4L2, TMEM69, NFKBIA, INPPL1, MTAP, RPS6KA5, CD99L2, SRP9, ZC3H18, CLN3, MDM4, TFPI, ATXN7L3, METTL2A, LRRIQ4, ZNF385B, DENND5A, RFC4, ERICH1, MAPK9, NDUFAF3, BCL2L14, PNISR, HK2,
ZMAT4, ACSBG1, NRP1, GPT2, SLC17A5, TCIM, SLC16A10, CFAP20, PXYLP1, TACC2, ELAC1, LOC286052, OGDHL, DCX, ELMOD1, CPT1A, FOXK2, RGS20, RNF44, CD46, FAXDC2, CXCL3, COL20A1, ZBTB32, WDR27,
C2CD5, FAS, NDOR1, IGSF8, AGO1, FOXB2, MEGF11, CTIF, C4orf33, MAP2, ENOX1, NMD3, MAL2, LYAR, SLC3A2, POLG2, IL1R1, RPL27, AKTIP, SPIC, PCDH7, PACRG, ICA1, ANKIB1, STARD6,
NSF, TDRD3, MTHFD2, TOR1A, KU-MEL-3, WASF1, ZNF254, DSCC1, WNT10A, CSAD, PLEKHF2, PRELID1, JAZF1, NUP58, ETFDH, PALM2AKAP2, KLF15, KLHL1, TLX1, LAMC1, CXXC1, TPRN, RAPGEF4, PDP2, GPC6,
HMGN3, ITGB8, NCOA3, PRPS1, CCDC25, TBC1D15, GPR157, RPIA, AGPAT2, RGS12, CPSF6, DLC1, RNASE11, ZCCHC9, RARS2, NES, HLA-G, PDLIM1, GPSM2, NIBAN1, LHFPL5, CA9, ZNF668, TREX1, TNR,
F11R, NEU4, BMP4, INA, ST7, TAGLN, SPSB1, HTATIP2, ITPR3, ADGRG2, PRCC, MYO5C, TM7SF2, PDZK1IP1, INSM1, NACC2, OPRK1, UBOX5, PDE6A, C3orf62, SERPINA1, NEIL2, PRPSAP1, MRGPRE, CDH23,
MAGI3, PDIA5, LINC00205, SMO, SENP1, XPA, NEK1, TP53INP1, HDGFL3, UGCG, MFNG, CEP44, TUBGCP2, SYNPR, TRRAP, SLC2A1, HARBI1, RIC8B, SYTL3, ALLC, ARL4A, FZD5, SLC25A11, RELCH, DCAF10,
FN1, RAI14, NTM, KLHL22, CNTN2, CLIC5, OOEP, DLGAP2, MOB1A, BEX3, PGLYRP4, PEPD, CRIPTO, TEAD1, FAM111A, RWDD3, MAGEA6, STK40, MAGOH, ATG14, ZNF8, NRN1, ZFP1, SUMO3, ZFP91,
PRKCH, IFT172, EZH1

Link: http://www.ncbi.nlm.nih.gov/gene/6657
